Organism: Homo sapiens
Source: Probes & Drugs

Targets (14):
- AURKA (aurora kinase A): inhibitor; biochemical pActivity 9.0
- AURKB (aurora kinase B): inhibitor; biochemical pActivity 8.15
- CDK2 (cyclin dependent kinase 2): biochemical pActivity 4.21
- CSK (C-terminal Src kinase): biochemical pActivity 4.68
- EGFR (epidermal growth factor receptor): biochemical pActivity 6.1
- FGFR1 (fibroblast growth factor receptor 1): biochemical pActivity 5.1
- FGFR2 (fibroblast growth factor receptor 2): biochemical pActivity 5.1
- FGFR3 (fibroblast growth factor receptor 3): biochemical pActivity 5.1
- FGFR4 (fibroblast growth factor receptor 4): biochemical pActivity 5.1
- IGF1R (insulin like growth factor 1 receptor): biochemical pActivity 4.89
- JAK3 (Janus kinase 3): biochemical pActivity 4.6
- KDR (kinase insert domain receptor): biochemical pActivity 6.0
- PTK2 (protein tyrosine kinase 2): biochemical pActivity 5.4
- SRC (SRC proto-oncogene, non-receptor tyrosine kinase): biochemical pActivity 5.52

Compound: PMID16451062C46
